microRNA set: methionine transport (GO:0015821)
Species: Homo sapiens
Database: miEAA, GO Annotations indirect mature

microRNAs (332):
hsa-miR-557, hsa-miR-139-3p, hsa-miR-6783-3p, hsa-miR-1247-3p, hsa-miR-1307-3p, hsa-miR-22-3p, hsa-miR-1260b, hsa-miR-4329, hsa-miR-223-3p, hsa-miR-5698, hsa-miR-6797-5p, hsa-miR-4271, hsa-miR-4745-5p, hsa-miR-6720-5p, hsa-miR-4725-3p, hsa-miR-5196-5p, hsa-miR-4279, hsa-miR-3689b-3p, hsa-miR-1281, hsa-miR-30c-5p, hsa-miR-5584-5p, hsa-miR-4260, hsa-miR-873-5p, hsa-miR-1264, hsa-miR-4728-5p,
hsa-miR-4690-5p, hsa-miR-574-5p, hsa-miR-219b-5p, hsa-miR-6499-3p, hsa-miR-504-3p, hsa-miR-6728-5p, hsa-miR-1304-3p, hsa-miR-4434, hsa-miR-3619-5p, hsa-miR-4734, hsa-miR-7515, hsa-miR-450b-5p, hsa-miR-6085, hsa-miR-3680-3p, hsa-miR-5703, hsa-miR-612, hsa-miR-7160-5p, hsa-miR-507, hsa-miR-15a-5p, hsa-miR-4435, hsa-miR-7111-5p, hsa-miR-3689a-3p, hsa-miR-149-3p, hsa-miR-3187-3p, hsa-miR-4485-5p,
hsa-miR-4668-5p, hsa-miR-4700-3p, hsa-miR-4796-3p, hsa-miR-30a-5p, hsa-miR-4285, hsa-miR-4303, hsa-miR-126-3p, hsa-miR-7851-3p, hsa-miR-6755-5p, hsa-miR-562, hsa-miR-4722-5p, hsa-miR-296-5p, hsa-miR-16-5p, hsa-miR-7110-3p, hsa-miR-4270, hsa-miR-92a-3p, hsa-miR-2115-3p, hsa-miR-6889-5p, hsa-miR-598-3p, hsa-miR-30d-5p, hsa-miR-3180, hsa-miR-3187-5p, hsa-miR-4685-3p, hsa-miR-6787-5p, hsa-miR-4723-5p,
hsa-miR-6734-5p, hsa-miR-6791-3p, hsa-miR-3202, hsa-miR-551b-5p, hsa-miR-6891-5p, hsa-miR-3065-3p, hsa-miR-4476, hsa-miR-542-3p, hsa-miR-122-5p, hsa-miR-484, hsa-miR-365a-5p, hsa-miR-1255a, hsa-miR-6778-3p, hsa-miR-4691-3p, hsa-miR-1237-5p, hsa-miR-15b-5p, hsa-miR-6825-5p, hsa-miR-4701-5p, hsa-miR-4709-5p, hsa-miR-4691-5p, hsa-miR-6130, hsa-miR-5195-5p, hsa-miR-33a-5p, hsa-miR-4251, hsa-miR-7151-3p,
hsa-miR-1226-5p, hsa-miR-1249-5p, hsa-miR-412-3p, hsa-miR-769-5p, hsa-miR-493-3p, hsa-miR-1273h-3p, hsa-miR-8052, hsa-miR-548ba, hsa-miR-3179, hsa-miR-30b-3p, hsa-miR-195-5p, hsa-miR-4531, hsa-miR-6777-5p, hsa-miR-3661, hsa-miR-150-5p, hsa-miR-6129, hsa-miR-1255b-5p, hsa-miR-708-5p, hsa-miR-204-5p, hsa-miR-5186, hsa-miR-132-5p, hsa-miR-625-5p, hsa-miR-6882-3p, hsa-miR-4722-3p, hsa-miR-449b-3p,
hsa-miR-6860, hsa-miR-6876-5p, hsa-miR-3139, hsa-miR-4257, hsa-miR-619-5p, hsa-miR-647, hsa-miR-1260a, hsa-miR-6890-3p, hsa-miR-658, hsa-miR-765, hsa-miR-8059, hsa-miR-26b-5p, hsa-miR-1228-3p, hsa-miR-6846-3p, hsa-miR-6844, hsa-miR-6770-5p, hsa-miR-626, hsa-miR-33b-5p, hsa-miR-365b-5p, hsa-miR-6724-5p, hsa-miR-6780a-5p, hsa-miR-4471, hsa-miR-6506-5p, hsa-miR-194-3p, hsa-miR-296-3p,
hsa-miR-193a-3p, hsa-miR-4287, hsa-miR-3199, hsa-miR-6799-5p, hsa-miR-5189-5p, hsa-miR-1295a, hsa-miR-3136-3p, hsa-miR-3133, hsa-miR-3155b, hsa-miR-6829-3p, hsa-miR-6884-5p, hsa-miR-1238-3p, hsa-miR-5197-3p, hsa-miR-1273h-5p, hsa-miR-6780b-5p, hsa-miR-6834-5p, hsa-miR-3189-3p, hsa-miR-4755-3p, hsa-miR-5091, hsa-miR-671-5p, hsa-miR-8085, hsa-miR-4443, hsa-miR-6515-5p, hsa-miR-6836-3p, hsa-miR-4264,
hsa-miR-6742-3p, hsa-miR-4530, hsa-miR-4481, hsa-miR-92b-5p, hsa-miR-4663, hsa-miR-3678-3p, hsa-miR-185-3p, hsa-miR-6747-3p, hsa-miR-665, hsa-miR-6779-5p, hsa-miR-29b-2-5p, hsa-miR-6820-5p, hsa-miR-4797-5p, hsa-miR-4716-3p, hsa-miR-9500, hsa-miR-6832-3p, hsa-miR-631, hsa-miR-1343-3p, hsa-miR-1253, hsa-miR-6854-5p, hsa-miR-4311, hsa-miR-513b-3p, hsa-miR-4706, hsa-miR-1908-5p, hsa-miR-6773-5p,
hsa-miR-6813-5p, hsa-miR-548s, hsa-miR-588, hsa-miR-3934-3p, hsa-miR-6785-5p, hsa-miR-6829-5p, hsa-miR-4488, hsa-miR-5693, hsa-miR-5008-5p, hsa-miR-214-3p, hsa-miR-7106-5p, hsa-miR-140-3p, hsa-miR-10a-5p, hsa-miR-4475, hsa-miR-6757-5p, hsa-miR-3135a, hsa-miR-6516-5p, hsa-miR-6509-3p, hsa-miR-6828-5p, hsa-miR-6762-3p, hsa-miR-3126-5p, hsa-miR-7977, hsa-miR-6786-3p, hsa-miR-3611, hsa-miR-6851-5p,
hsa-miR-3173-3p, hsa-miR-6731-5p, hsa-miR-3148, hsa-miR-548ag, hsa-miR-548ai, hsa-miR-1227-5p, hsa-miR-4650-5p, hsa-miR-24-1-5p, hsa-miR-532-3p, hsa-miR-586, hsa-miR-3192-5p, hsa-miR-4747-5p, hsa-miR-3182, hsa-miR-3124-3p, hsa-miR-383-3p, hsa-miR-877-3p, hsa-miR-4711-5p, hsa-miR-4704-3p, hsa-miR-7-5p, hsa-miR-3689c, hsa-miR-6875-5p, hsa-miR-6749-3p, hsa-miR-211-5p, hsa-miR-4267, hsa-miR-564,
hsa-miR-4284, hsa-miR-6133, hsa-miR-6165, hsa-miR-6754-5p, hsa-miR-548c-3p, hsa-miR-30b-5p, hsa-miR-4258, hsa-miR-3154, hsa-miR-6852-5p, hsa-miR-6883-5p, hsa-miR-3689d, hsa-miR-193b-3p, hsa-miR-8068, hsa-miR-6877-5p, hsa-miR-28-5p, hsa-miR-4438, hsa-miR-663a, hsa-miR-3196, hsa-miR-650, hsa-miR-7160-3p, hsa-miR-205-3p, hsa-miR-7847-3p, hsa-miR-4638-5p, hsa-miR-6741-3p, hsa-miR-338-3p,
hsa-miR-5697, hsa-miR-485-5p, hsa-miR-6721-5p, hsa-miR-4441, hsa-miR-6823-5p, hsa-miR-24-2-5p, hsa-miR-1292-5p, hsa-miR-377-3p, hsa-miR-30e-5p, hsa-miR-3664-3p, hsa-miR-761, hsa-miR-6127, hsa-miR-6870-5p, hsa-miR-6853-5p, hsa-miR-186-5p, hsa-miR-3612, hsa-miR-4515, hsa-miR-6845-3p, hsa-miR-570-5p, hsa-miR-6727-3p, hsa-miR-3180-3p, hsa-miR-1539, hsa-miR-6761-5p, hsa-miR-4436a, hsa-miR-3155a,
hsa-miR-4516, hsa-miR-6794-5p, hsa-miR-3929, hsa-miR-4697-3p, hsa-miR-7155-3p, hsa-miR-6760-5p, hsa-miR-6512-3p, hsa-miR-4697-5p, hsa-miR-3937, hsa-miR-6792-3p, hsa-miR-4781-5p, hsa-miR-181a-2-3p, hsa-miR-4478, hsa-miR-6816-5p, hsa-miR-4749-5p, hsa-miR-3911, hsa-miR-5700, hsa-miR-4779, hsa-miR-2276-3p, hsa-miR-6821-5p, hsa-miR-6814-5p, hsa-miR-5187-5p, hsa-miR-4510, hsa-miR-1224-3p, hsa-miR-939-3p,
hsa-miR-1285-3p, hsa-miR-4302, hsa-miR-184, hsa-miR-5000-3p, hsa-miR-604, hsa-miR-6781-5p, hsa-miR-1976
